Organism: Homo sapiens
Source: Enrichr library Rare Diseases AutoRIF Gene Lists
Set type: genes associated with a disease
Resource: https://amp.pharm.mssm.edu/geneshot/

Genes (119):
ABO, ABR, ACTG1, AHR, AIFM1, APP, AQP3, ASL, ATP1A3, BDNF, BROX, BTK, C2, CA2, CAPS, CASP3, CBLIF, CDH23, CHAT, CHD7, CHGA, CLPP, COCH, COIL, COL11A2,
COL7A1, CTBP2, DIAPH3, F2, FDXR, FGA, FGF10, FGF3, FOXN3, FOXO3, FXN, GAA, GABRA1, GAL, GALE, GAN, GJB2, GJB3, GJB6, GJE1, GRIA2, GRIA3, GSC, GSDME, HARS2,
HP, HSD17B4, IQGAP1, KCNQ1, KCNQ2, KCNQ3, LARS2, MAG, MARCO, MERTK, MOK, MOS, MPZ, MYC, MYO7A, NF2, NGLY1, NODAL, NPC1, OPA1, OTOF, PBK, PCDH15, PCDH9, PICALM,
PIP, PJVK, PMP22, PNPT1, POLE, POU4F3, RHO, ROCK2, ROR1, S100B, SACS, SHB, SIX1, SLA, SLC19A2, SLC26A4, SLC26A5, SLC52A3, SLC6A14, SLITRK6, SMAD4, SOX10, SOX2, SPR, SRM,
STAR, STRC, TBC1D24, TECTA, TG, TIMM8A, TKT, TMEM126A, TMIE, TMPRSS3, TMTC2, TNR, TPR, TRIO, TRIOBP, TWNK, USH2A, WFS1, WNT5A

Gene list: Auditory neuropathy
